GO term: MAP kinase activity
Species: Candida albicans SC5314
Database: Gene Ontology annotations
Description: Catalysis of the reaction: protein + ATP = protein phosphate + ADP. This reaction is the phosphorylation of proteins. Mitogen-activated protein kinase; a family of protein kinases that perform a crucial step in relaying signals from the plasma membrane to the nucleus. They are activated by a wide range of proliferation- or differentiation-inducing signals; activation is strong with agonists such as polypeptide growth factors and tumor-promoting phorbol esters, but weak (in most cell backgrounds) by stress stimuli.
Identifier: GO:0004707
Synonyms: ERK1; mitogen activated kinase activity
Parent terms: is a protein serine/threonine kinase activity
Aspect: molecular function
Evidence codes: IBA biological aspect of ancestor; IDA direct assay; IEA electronic annotation; IGI genetic interaction; ISS sequence or structural similarity

Genes annotated directly (5):
- CEK2 (Cek2p): enables, IGI with SGD:S000000112 PMID:12075459; IEA; ISS PMID:12075460; ISS PMID:12114967
- CRK1 (cyclin-dependent serine/threonine protein kinase): enables, ISS PMID:12114967
- CSK1 (mitogen-activated protein kinase): enables, IDA PMID:12075460; ISS PMID:12075460; IBA
- HOG1 (mitogen-activated protein kinase): enables, ISS PMID:8824643
- MKC1 (mitogen-activated serine/threonine-protein kinase): enables, IGI with SGD:S000001072 PMID:7891715; IEA; ISS PMID:7891715; IBA
